# pectoral fin distal radial

Organism: Danio rerio
Source: ZFIN single-gene phenotypes, by affected structure or process
Aspect: zebrafish anatomy

Pectoral fin radial, develops from the pectoral fin endoskeletal disc, and is located at the proximal region of a lepidotrichium, between its hemitrichia. Pectoral fin distal radial is paired.

Genes whose perturbation gives this phenotype (2):
- edar (ectodysplasin A receptor): (fused with pectoral fin distal radial) edar<te370f/te370f> (TU) ZDB-PUB-081008-12
- gdf5 (growth differentiation factor 5): (decreased size) gdf5<uu3703/uu3703> (AB) ZDB-PUB-210710-11; (absent) gdf5<uu3703/uu3703> (AB) ZDB-PUB-210710-11; (fused with pectoral fin distal radial) gdf5<uu3703/uu3703> (AB) ZDB-PUB-210710-11

Identifier: ZFA:0001588
Synonyms: pectoral fin distal radials
Parent terms: is a pectoral fin radial
